Organism: Homo sapiens
Source: ChEA3 tissue library, lung
Content: genes co-expressed with the factor in samples of this tissue

Co-expressed genes (300):
ADAM32, NOPCHAP1, INTU, FBXO15, ERVW-1, SPATA6L, FRK, B4GALNT2, CLN5, SHPRH, ODF2L, SZT2, CFAP69, CYP46A1, DDHD1, CCDC144A, FAM241A, CCDC125, FAM228B, ZNF471, FSIP2, LCLAT1, SPTLC3, ATP9B, ZNF37BP,
CCDC144BP, TBC1D32, RPAP2, NEDD4, MIPOL1, CCDC169, KIAA1328, KPNA5, CCDC122, ZNF493, NFX1, MYLK3, ZNF280D, RP11-9J18.1, ZSCAN30, NXNL2, ZC3H11D, C4BPB, ACOT11, SRD5A1, MTRFR, OPHN1, AP002962.1, REV3L, CYB5R4,
CYB5R5, RP11-484L7.2, WDPCP, PGBD2, KCNB1, STK3, APOL4, POTEC, RP11-536C10.3, ZNF780A, STK33, ABCC9, TEX35, ACSM2A, SULT1B1, CAPS2, TTC34, IGFL4, ZNF670-ZNF695, PCDHA4, UNC80, MYORG, TMEM212, AL023806.1, AGO3,
GADL1, ZNF562, ASB3, WTIP, ZNF519, CCDC30, MAB21L3, BLOC1S6, ASPA, RP11-749H20.3, CECR7, FGF13, ADAMTSL3, FTO, DYNAP, TMEM45A, C2CD3, PPIP5K2, EFCAB3, ZNF445, HTN1, SLC22A25, ATXN3, TEX9, FAM47E,
ZNF480, EPB41L4A, CYSLTR1, HELB, SFT2D2, ALPK1, INO80C, RASEF, PGM5P2, ALG11, TMEM182, SHISA9, NEGR1, FER, ORC4, EYS, TPH2, RDH16, RP11-47I22.4, PARP15, SCART1, CFAP54, EFCAB6, CYP3A5, PUS7L,
RPS6KA5, TBC1D8B, SHC4, EPPIN, SLC35E3, ATP10B, L2HGDH, DELEC1, TECRL, AKR1B15, CHP2, SERPINA10, AC008072.1, PEAK1, CACNB4, MORC4, FAM221A, TBCK, BBS5, RP1-76C18.1, CTD-2554C21.2, RP11-153M7.3, LINC02898, HTRA4, LDHAL6CP,
RP11-308D16.2, RP11-307A17.2, DPY19L2P2, ANKRD20A3P, MCF2L2, ASTN2, RP11-646I6.3, VPS13B, SLC14A2, USP33, TCTN1, C15orf40, DNM1P51, HERC2P5, HERC2P8, RP11-526A4.1, ANKRD20A8P, MPV17L, ZNF621, ABCA9, SMAD2, CRYBB2P1, RP11-10O17.1, SCD5, ZNF124,
HLA-L, GNRHR2, GLIPR1L2, UTS2B, CCDC171, GSG1, SLC38A9, LRRTM4, REL, CCDC90B, ZNF788P, HTN3, TCAF2, ZNF429, CSPG4P12, C4orf36, KATNAL2, RGMA, ZNF793, TTC7B, RP1L1, KLF8, HLA-DQA1, ADH4, DNAJC10,
REXO1L1P, MED9, RAD51D, CES3, PACRGL, ZDHHC15, ZNF224, RP11-453N18.1, PDE6A, MROH7, SPP2, METTL21A, MGAT4C, RP5-1063M23.3, XKR9, PATE4, ACSF3, XAF1, RP11-402K9.1, CT476828.20, ZNF506, SPINK9, COL28A1, REDIC1, RP5-1000K24.2,
FBXL20, UGGT2, BCAS3, UGT8, ANKRD36BP2, C8orf34, GYG2P1, NIBAN3, ZNF37A, SKINT1L, TPTE2P2, RP11-74M13.4, PLEKHA5, MMS22L, GK5, OR4A14P, TOGARAM2, RP11-1023L17.2, FGGY, SLCO1A2, ROCK1P1, NBPF9, RP11-192H23.4, ZKSCAN3, PDE4DIP,
SOD2, ANKLE1, MBD5, KCNV1, TMC2, ZBTB37, EFHC1, KLHL33, OPRM1, CT476828.21, CT476828.5, GALR1, AC009299.4, FAM120C, GABRG3, SLC27A5, MTO1, ACSM2B, SLC2A5, NAPG, HERC2P4, GSTM2, BAZ2B, SFXN2, ESCO1,
AC073333.1, FOXD4L5, CPN2, KCNC4, STARD8, TBC1D29P, NME7, KIAA2012, RGPD5, KIR3DX1, PDE12, USH2A, SCHIP1, ASB4, DUX4L19, AL136097.1, S100PBP, LCN15, PKD1L2, SYCP1, RGSL1, SMG1P7, IYD, THUMPD1, ZNF667

Transcription factor: TIGD1 (tigger transposable element derived 1)
